Organism: Homo sapiens
Source: Harmonizome dataset GeneSigDB Published Gene Signatures
Set type: PubMedID
Association: gene-PubMedID associations by PubMedID of publication reporting gene signature
Measurement: association by data aggregation

Genes (20):
ANG, CDH1, CRABP2, CSF1, EFNA1, EGFR, ERBB2, GATA3, GZMB, IGF2, MST1, MYB, MYBL2, MYC, PLAT, SOX4, SOX9, SRF, TOP2B, XBP1

Gene set: 12538167-Figure2A
Study: PMID:12538167
Link: http://genesigdb.org/genesigdb/signaturedetail.jsp?signatureId=12538167-Figure2A
